Organism: Saccharomyces cerevisiae S288C
Source: Saccharomyces Genome Database phenotype annotations

Genes whose perturbation gives this phenotype (7):
- RPS27B (40S ribosomal protein eS27 RPS27B): null, classical genetics PMID:21912603
- SBE22 (Sbe22p): null, classical genetics PMID:21912603
- PCP1 (rhomboid protease PCP1): null, classical genetics PMID:21912603
- MAM3 (Mam3p): overexpression, classical genetics PMID:15498024
- CSM1 (Csm1p): null, classical genetics PMID:15023545
- CRZ1 (DNA-binding transcription factor CRZ1): null, classical genetics PMID:9407035; null, classical genetics PMID:9407036
- YPK9 (putative acid anhydride hydrolase): null, classical genetics PMID:19345671

Phenotype: resistance to chemicals: decreased (manganese(2+))
Parent terms: is a resistance to chemicals: decreased
